Organism: Danio rerio
Source: Gene Ontology annotations
Aspect: molecular function
Further genes annotated only to more specific terms: 1756
Evidence codes: IDA direct assay

Genes annotated directly (1):
- sirt5 (sirtuin 5): enables, IDA PMID:29044784

GO term: heterocyclic compound binding
Binding to heterocyclic compound.
Identifier: GO:1901363
Parent terms: is a small molecule binding
Child terms with annotated genes: nucleotide binding (1675); nucleoside binding (2); nucleobase binding (1); folic acid binding (3); vitamin E binding (1); biotin binding (2); thiamine pyrophosphate binding (6); L-ascorbic acid binding (17); cobalamin binding (2); serotonin binding (6); vitamin B6 binding (36); ADP-D-ribose binding (1); coenzyme A binding (1); acyl-CoA binding (6); riboflavin binding (1)
